ELAPOR1 (Homo sapiens): relations recorded in curated interaction databases

ELAPOR1 interacts with AGR2 (BioGRID) [PMID 30575818]; CHAT (IntAct) [PMID 32814053]; CIB1 (IntAct/BioGRID) [PMID 32296183]; DCUN1D5 (BioGRID) [PMID 33961781]; ESR1 (IntAct/BioGRID) [PMID 31527615]; ESR2 (BioGRID) [PMID 29509190]; FGFR3 (IntAct) [PMID 32814053]; GFAP (IntAct) [PMID 32814053]; GRN (IntAct) [PMID 32814053]; HSPB1 (IntAct) [PMID 32814053]; INS (BioGRID) [PMID 32457219]; IQCB1 (BioGRID) [PMID 33961781]; JPH3 (IntAct) [PMID 32814053]; KLHL41 (BioGRID) [PMID 33961781]; NEFL (IntAct) [PMID 32814053]; OSBPL3 (BioGRID) [PMID 33961781]; RIGI (BioGRID) [PMID 32513696]; TAF1A (BioGRID) [PMID 33961781]; TAF6L (BioGRID) [PMID 33961781]; TMEM131 (BioGRID) [PMID 33961781]; TRIM55 (IntAct/BioGRID) [PMID 31391242]; TRIM63 (IntAct/BioGRID) [PMID 31391242].